PD082769
Homo sapiens, Probes & Drugs

Targets (4):
- MAPK14 (mitogen-activated protein kinase 14): biochemical pActivity 9.3
- MAPK12 (mitogen-activated protein kinase 12): biochemical pActivity 8.37
- MAPK13 (mitogen-activated protein kinase 13): biochemical pActivity 8.37
- MAPK11 (mitogen-activated protein kinase 11): biochemical pActivity 8.37
